# GO0048070 regulation of developmental pigmentation

Organism: Rattus norvegicus
Source: miEAA, miRWalk GO mature

microRNAs (5):
- rno-miR-1-3p
- rno-miR-15b-5p
- rno-miR-16-5p
- rno-miR-221-3p
- rno-miR-222-3p
